# Hypothetical Network for Drug Addiction WP1333

Organism: Danio rerio
Source: FishEnrichr library WikiPathways 2018
Set type: genes taking part in a curated pathway

Genes (22):
- acta1b (actin alpha 1, skeletal muscle b)
- camk2b
- camk2b1 (calcium/calmodulin dependent protein kinase II beta 1)
- camk4 (calcium/calmodulin dependent protein kinase IV)
- creb1a (cAMP responsive element binding protein 1a)
- drd1b (dopamine receptor D1b)
- gjb7 (gap junction protein beta 7)
- grin1b (glutamate ionotropic receptor NMDA type subunit 1b)
- grin2aa (glutamate ionotropic receptor NMDA type subunit 2A a)
- grin2bb (glutamate ionotropic receptor NMDA type subunit 2B b)
- grm1a (glutamate metabotropic receptor 1a)
- il12rb2l (interleukin 12 receptor, beta 2a, like)
- krit1 (KRIT1 ankyrin repeat containing)
- map2k1 (mitogen-activated protein kinase kinase 1)
- map2k2b (mitogen-activated protein kinase kinase 2b)
- mapk1 (mitogen-activated protein kinase 1)
- mapk3 (mitogen-activated protein kinase 3)
- ppa1b (inorganic pyrophosphatase 1b)
- prkacaa (protein kinase, cAMP-dependent, catalytic, alpha, genome duplicate a)
- prkcea (protein kinase C, epsilon a)
- terf2ip (telomeric repeat binding factor 2, interacting protein)
- zhx2a (zinc fingers and homeoboxes 2a)
